# Neutrophil inclusion bodies

Organism: Homo sapiens
Source: Human Phenotype Ontology gene annotations

The presence of intracellular inclusion bodies (aggregates of stainable substances, usually proteins) in neutrophils. Cytoplasmic neutrophil inclusions (oval, basophilic) are also known as Doehle bodies.

Genes with this phenotype in their diseases (1):
- MYH9 (myosin heavy chain 9): macrothrombocytopenia and granulocyte inclusions with or without nephritis or sensorineural hearing loss (OMIM:155100, 2/2); MYH9-related syndromic thrombocytopenia (ORPHA:182050, frequent)

Identifier: HP:0008264
Parent terms: is a Abnormal neutrophil morphology
Child terms with annotated genes: Leukocyte inclusion bodies (1)
